# Insulin-like growth factor binding protein, N-terminal

Organism: Homo sapiens
Source: Harmonizome dataset InterPro Predicted Protein Domain Annotations
Set type: protein domain
Association: protein-protein domain associations by sequence similarity to domain signatures
Measurement: association by computational motif search

Genes (126):
PROS1, DLL4, KRT32, CUBN, TMEM67, CELSR2, RSPO1, EGFL6, FRAS1, IGFBP2, ELAPOR1, INSR, GAS6, CRIM1, COMP, ERBB4, KAZALD1, EPHA1, SCUBE1, SCUBE2, IGFBPL1, LRP2, CCN6, MATN4, NOTCH1,
ERBB2, BMP1, PCSK5, EPHB2, UMODL1, EPHB4, LRP1B, LTBP1, LTBP3, ADGRE1, CD93, ELAPOR2, VWCE, HTRA3, FBLN2, SCUBE3, LRP1, EFEMP1, RSPO3, FURIN, ADGRE3, IGFBP6, FBN3, HMCN1, EPHB1,
JAG1, SVEP1, MUC13, UMOD, HTRA1, C9, FBN1, CCN5, NOTCH2, ADGRE2, MATN3, CRELD2, ESM1, TNFRSF9, KRT83, EPHA3, FBLN1, IGFBP1, EGF, FBLN5, IGFBP5, ADGRE5, EPHA7, EPHA6, BRINP3,
NOTCH3, CCN4, DNER, MATN2, ERBB3, CRELD1, EFEMP2, IGF1R, EPHA2, NPNT, NELL2, INSRR, CELSR1, LTBP4, DLL3, CCN1, SUSD1, EGFR, IGFBP3, IGFBP7, SLIT1, MEGF6, C8A, SLIT3, FBN2,
NELL1, SCARF2, SCARF1, JAG2, IGFBP4, CCN2, CRB1, PCSK4, LTBP2, LDLR, RSPO4, NOTCH4, CCN3, HTRA4, RSPO2, EPHB6, DLL1, PCSK6, THBD, FAT4, EYS, NID2, LRP4, NID1, EGFL7,
CD248

Link: https://www.ebi.ac.uk/interpro/entry/IPR009030
